Organism: Canis lupus familiaris
Source: Gene Ontology annotations
Aspect: molecular function
Evidence codes: IBA biological aspect of ancestor; IEA electronic annotation

Genes annotated directly (3):
- SLC25A18 (solute carrier family 25 member 18): enables, IEA
- SLC36A1 (solute carrier family 36 member 1): enables, IEA
- SLC36A2 (solute carrier family 36 member 2): enables, IBA; IEA

GO term: amino acid:proton symporter activity
Enables the transfer of a solute or solutes from one side of a membrane to the other according to the reaction: amino acid(out) + H+(out) = amino acid(in) + H+(in).
Identifier: GO:0005280
Synonyms: hydrogen:amino acid symporter activity
Parent terms: is a amino acid:monoatomic cation symporter activity; is a solute:proton symporter activity
Child terms with annotated genes: proline:proton symporter activity (1)
